Organism: Homo sapiens
Source: Harmonizome dataset GO Biological Process Annotations 2015
Set type: biological process

Genes (104):
- AQP9 (aquaporin 9)
- TSPO (translocator protein)
- PGAM2 (phosphoglycerate mutase 2)
- SLC30A5 (solute carrier family 30 member 5)
- OTC (ornithine transcarbamylase)
- SLC18A2 (solute carrier family 18 member A2)
- ZACN (zinc activated ion channel)
- CYBRD1 (cytochrome b reductase 1)
- SLC34A1 (solute carrier family 34 member 1)
- CCND1 (cyclin D1)
- ARSB (arylsulfatase B)
- MT1X (metallothionein 1X)
- AQP2 (aquaporin 2)
- SERPINA1 (serpin family A member 1)
- GATM (glycine amidinotransferase)
- TH (tyrosine hydroxylase)
- PTEN (phosphatase and tensin homolog)
- KRT14 (keratin 14)
- PRNP (prion protein (Kanno blood group))
- TNF (tumor necrosis factor)
- ATP7B (ATPase copper transporting beta)
- ATP13A2 (ATPase cation transporting 13A2)
- SOD2 (superoxide dismutase 2)
- AOC1 (amine oxidase copper containing 1)
- MDM2 (MDM2 proto-oncogene)
- ALB (albumin)
- CPOX (coproporphyrinogen oxidase)
- SNCA (synuclein alpha)
- SLC31A1 (solute carrier family 31 member 1)
- ICAM1 (intercellular adhesion molecule 1)
- CA2 (carbonic anhydrase 2)
- TK1 (thymidine kinase 1)
- HAAO (3-hydroxyanthranilate 3,4-dioxygenase)
- MT1E (metallothionein 1E)
- AANAT (aralkylamine N-acetyltransferase)
- ATP7A (ATPase copper transporting alpha)
- EGFR (epidermal growth factor receptor)
- ATP5F1D (ATP synthase F1 subunit delta)
- ABAT (4-aminobutyrate aminotransferase)
- TFAP2A (transcription factor AP-2 alpha)
- P2RX7 (purinergic receptor P2X 7)
- MT1H (metallothionein 1H)
- LRRK2 (leucine rich repeat kinase 2)
- MT1A (metallothionein 1A)
- HVCN1 (hydrogen voltage gated channel 1)
- CRIP1 (cysteine rich protein 1)
- CYP1A1 (cytochrome P450 family 1 subfamily A member 1)
- MT1M (metallothionein 1M)
- PLN (phospholamban)
- GGH (gamma-glutamyl hydrolase)
- APOBEC1 (apolipoprotein B mRNA editing enzyme catalytic subunit 1)
- MT1B (metallothionein 1B)
- BGLAP (bone gamma-carboxyglutamate protein)
- RELA (RELA proto-oncogene, NF-kB subunit)
- SLC11A2 (solute carrier family 11 member 2)
- CPS1 (carbamoyl-phosphate synthase 1)
- MPO (myeloperoxidase)
- ARSA (arylsulfatase A)
- S100A13 (S100 calcium binding protein A13)
- PDX1 (pancreatic and duodenal homeobox 1)
- VCAM1 (vascular cell adhesion molecule 1)
- IREB2 (iron responsive element binding protein 2)
- BCL2 (BCL2 apoptosis regulator)
- NFKB1 (nuclear factor kappa B subunit 1)
- S100A9 (S100 calcium binding protein A9)
- ANK2 (ankyrin 2)
- BAD (BCL2 associated agonist of cell death)
- KCNK3 (potassium two pore domain channel subfamily K member 3)
- LCK (LCK proto-oncogene, Src family tyrosine kinase)
- SOD3 (superoxide dismutase 3)
- CDK1 (cyclin dependent kinase 1)
- DRD2 (dopamine receptor D2)
- SLC6A3 (solute carrier family 6 member 3)
- D2HGDH (D-2-hydroxyglutarate dehydrogenase)
- GRIN1 (glutamate ionotropic receptor NMDA type subunit 1)
- SOD1 (superoxide dismutase 1)
- FXN (frataxin)
- ADIRF (adipogenesis regulatory factor)
- IL4 (interleukin 4)
- S100B (S100 calcium binding protein B)
- CYP17A1 (cytochrome P450 family 17 subfamily A member 1)
- DDX19A (DEAD-box helicase 19A)
- TFF1 (trefoil factor 1)
- FECH (ferrochelatase)
- AQP1 (aquaporin 1 (Colton blood group))
- IL1A (interleukin 1 alpha)
- S100A8 (S100 calcium binding protein A8)
- CREB1 (cAMP responsive element binding protein 1)
- ARG1 (arginase 1)
- BSG (basigin (Ok blood group))
- LOXL2 (lysyl oxidase like 2)
- MT2A (metallothionein 2A)
- MT1G (metallothionein 1G)
- ACO1 (aconitase 1)
- CCNB1 (cyclin B1)
- BMP6 (bone morphogenetic protein 6)
- PTGS2 (prostaglandin-endoperoxide synthase 2)
- PRKN (parkin RBR E3 ubiquitin protein ligase)
- MT1F (metallothionein 1F)
- ASS1 (argininosuccinate synthase 1)
- MBP (myelin basic protein)
- ADAM9 (ADAM metallopeptidase domain 9)
- FKBP1A (FKBP prolyl isomerase 1A)
- TAT (tyrosine aminotransferase)

Gene set: response to transition metal nanoparticle
Any process that results in a change in state or activity of a cell or an organism (in terms of movement, secretion, enzyme production, gene expression, etc.) as a result of a transition metal nanoparticle. (Gene Ontology, GO_1990267)
Link: http://amigo.geneontology.org/amigo/term/GO:1990267
